# Preimplantation Embryo

Organism: Homo sapiens
Source: miEAA, miRPathDB WikiPathways mature

microRNAs (17):
hsa-miR-135a-5p hsa-miR-138-5p hsa-miR-145-5p hsa-miR-181a-5p hsa-miR-27a-3p hsa-miR-296-5p hsa-miR-34a-5p hsa-miR-34c-5p hsa-miR-422a hsa-miR-4278 hsa-miR-4641 hsa-miR-4675 hsa-miR-4741 hsa-miR-625-5p hsa-miR-663a hsa-miR-6789-5p hsa-miR-6824-5p
